Leptin receptor (LEPR)
Therapeutic Target Database, successful target

Gene: LEPR
Synonyms: OBR; OB-R; OB receptor; LEP-R; HuB219; DB; CD295
Class: Cytokine receptor
Function: On ligand binding, mediates LEP central and peripheral effects through the activation of different signaling pathways such as JAK2/STAT3 and MAPK cascade/FOS. In the hypothalamus, LEP acts as an appetite-regulating factor that induces a decrease in food intake and an increase in energy consumption by inducing anorexinogenic factors and suppressing orexigenic neuropeptides, also regulates bone mass and secretion of hypothalamo-pituitary-adrenal hormones. In the periphery, increases basal metabolism, influences reproductive function, regulates pancreatic beta-cell function and insulin secretion, is pro-angiogenic and affects innate and adaptive immunity. Control of energy homeostasis and melanocortin production (stimulation of POMC and full repression of AgRP transcription) is mediated by STAT3 signaling, whereas distinct signals regulate NPY and the control of fertility, growth and glucose homeostasis. Involved in the regulation of counter-regulatory response to hypoglycemia by inhibiting neurons of the parabrachial nucleus. Has a specific effect on T lymphocyte responses, differentially regulating the proliferation of naive and memory T -ells. Leptin increases Th1 and suppresses Th2 cytokine production. Receptor for hormone LEP/leptin.

Drugs by highest clinical status
Approved: Metreleptin (modulator)
Investigative: PEGylated leptin (modulator); BL-5040 (antagonist); ANG-2004 (modulator); AMPSL (modulator); Leptin (modulator); EDP-21 (agonist); AMPPL (modulator); PEG-LPA-2 (antagonist); AMPE4L (modulator)
